ZBTB7B (zinc finger and BTB domain containing 7B)
Homo sapiens, ChEA3 tissue library, upper GI

Content: genes co-expressed with the factor in samples of this tissue

Co-expressed genes (300):
EVPL, NIBAN2, PKP3, SACK1G, CRYBG2, RAPGEFL1, TTC22, TGM1, SPTBN2, NCCRP1, DUOX1, PTK6, TRIM29, MAB21L4, SOWAHB, EPHA2, OTOP3, CLTB, LYNX1, EPS8L2, MINK1, PROM2, AHNAK2, RHCG, SLURP1,
NECTIN1, ALDH3A1, TENT5B, CA12, CYSRT1, C6orf132, NLRX1, GNA15, BICD2, RNF225, SFN, UGT1A5, AQP3, LAD1, MAP3K6, SLC6A1, ADAM15, TTLL12, PKP1, HR, ZBTB7C, JUP, ESRRA, SBNO2, PLEKHM1,
SACK1H, PPL, A2ML1, PGLYRP3, SDC1, UGT1A4, ARHGAP27, GRN, KLK8, NBEAL2, GLTP, CES2, FAT2, GJB6, CRYBG1, PLEKHG6, CDC42BPG, C15orf62, IL1RN, VSIG10L, SBF1, ADH7, PGD, EPHA1, ATP6V0CP1,
ITPKC, CELSR2, SEMA4B, CLUH, KRT33A, ARHGEF4, FOSL2, S100A16, MICALL1, KRT16P1, SLC7A1, GJB2, RP11-757O6.6, ALS2CL, DNAJC5, CTSD, DUOXA1, LIPM, PRSS27, CNOT12, PLA2G3, AKR1B10, SCNN1A, IVL, GIPC1,
TBC1D2, KRT6A, SCRIB, PLXNB1, GRAMD4, LRP10, ABLIM1, GRK6P1, DSG3, ANXA11, LSS, S100A14, ELMO3, MUC21, PCDH1, EVPLL, CEP170B, AC011513.3, RP11-927P21.4, LYPD3, DAB2IP, RP11-598D12.4, FBXW5, MPZL2, KRT13,
SEMA3F, GRHL3, KRT15, DSC3, KIF1C, CDCA4P2, SBSN, KLK11, ALOX15B, RARG, GPT2, SCAP, PLA2G4F, SPTBN5, AC079448.1, XG, SACK1B, KIAA1671, GAS2L1, TGM3, HS3ST3A1, TOM1L2, IFFO2, UGT1A7, ALDH4A1,
ESRP2, S100A9, CAPN15, KLK7, PLD2, CYP4B1, PDZK1IP1, EPHX1, CERS3, TMPRSS11D, EHF, RETSAT, UNC5B, TFCP2L1, DHCR24, SCNN1B, KIFC2, CDC42BPB, SLC35C1, RP11-434D2.10, RP11-680L20.1, NDST1, GRB7, RASAL1, DVL1,
CTC-470E21.1, IL36R, SULT2B1, RREB1, AC114812.9, BICDL2, WNK1, RP11-536L3.4, PCED1CP, TMEM184A, ITGB7, N4BP3, ADGRF4, PSD4, DOT1L, MARCKSL1P1, SLC27A4, CDKN2B, PGAM1P11, RP11-241F15.9, SREBF2, DBNL, SERPINB13, IL1R2, RP11-61D1.2,
ARHGEF5, IL20RB, SPRR1A, CLCA2, EPS8L1, CTD-2024I7.1, KRT6C, PI3, STK40, PCNX3, STIM1, RDH12, KMT2D, DSP, PLEKHA7, FKBP8, SERPINB1, LMTK2, RPL17P11, RNPEPL1, ARHGAP23, KLK13, S100A2, ZNF185, EPAS1,
ACTN4, VPS13D, NACC1, SPRR2A, KRT6B, GBP6, LGALS7B, KRT16P3, RP11-46I1.2, RP11-272L13.4, CNFN, EPN3, UBE2FP2, TIMM9P1, AQP7P2, VAV3, MZT1P1, DOCK9, ZNF219, ENDOU, SPNS2, KRT4, PLCB3, TSPO, ZBTB7A,
CKMT1B, KCNK7, PLEKHN1, FHIP1A, IPPK, ACAP3, THBD, C17orf100, CDHR1, CALML5, H2AC16, SACK1C, CIMAP2, SNX18P13, P2RY2, ARF1P2, SH3GL1, STAT3, SPRR1B, ZZEF1, CCDC71, TP53INP2, VDR, XXBAC-BPG246D15.9, LETM1,
ABCC1, SDR16C5, MAPK13, PTPRF, DIO2, ERBB2, HSPE1P26, BLTP2, RP11-241F15.3, KLK10, QSOX1, PPP1R13L, MXD1, ZNF460, RAB10, CKMT1A, RP11-1212A22.1, RNF224, BHLHE40, PLEKHG5, SQOR, TMEM154, NHERF1, GCN1, TMEM129
